Fanconi anemia complementation group D1
Homo sapiens, Rat Genome Database disease ontology annotations

A Fanconi anemia that has material basis in homozygous or compound heterozygous mutation in the BRCA2 gene on chromosome 13q13.

Identifier: DOID:0111089
Synonyms: FAD1; FANCD1
Parent terms: is a autosomal recessive disease; is a Fanconi anemia
Evidence codes: EXP inferred from experiment; IAGP association of genotype and phenotype; ISS sequence or structural similarity

Genes annotated directly (1):
- BRCA2 (BRCA2 DNA repair associated): EXP from CTD; IAGP from ClinVar; IAGP from OMIM; 50 more
